Organism: Homo sapiens
Source: Harmonizome dataset Reactome Pathways 2014
Set type: pathway

Genes (37):
ATR ATRIP CDC25A CDC25C CDC45 CDC6 CDC7 CDK2 CHEK1 CLSPN DBF4 HUS1 MCM10 MCM2 MCM3 MCM4 MCM5 MCM6 MCM7 MCM8 ORC1 ORC2 ORC3 ORC4 ORC5
ORC6 RAD1 RAD17 RAD9A RAD9B RFC2 RFC3 RFC4 RFC5 RPA1 RPA2 RPA3

Set: Activation of ATR in response to replication stress
Link: http://www.reactome.org/PathwayBrowser/#/R-HSA-176187
